Organism: Homo sapiens
Source: miEAA, GO Annotations indirect mature

microRNAs (78):
- hsa-let-7a-2-3p
- hsa-let-7a-5p
- hsa-let-7b-5p
- hsa-let-7c-3p
- hsa-let-7f-5p
- hsa-let-7g-3p
- hsa-miR-1-3p
- hsa-miR-10a-5p
- hsa-miR-10b-5p
- hsa-miR-1197
- hsa-miR-122-5p
- hsa-miR-124-3p
- hsa-miR-1251-3p
- hsa-miR-1283
- hsa-miR-129-5p
- hsa-miR-130b-3p
- hsa-miR-132-3p
- hsa-miR-143-5p
- hsa-miR-186-5p
- hsa-miR-192-5p
- hsa-miR-193b-3p
- hsa-miR-1976
- hsa-miR-19b-3p
- hsa-miR-203a-3p
- hsa-miR-2681-5p
- hsa-miR-2682-3p
- hsa-miR-3133
- hsa-miR-3135b
- hsa-miR-3152-5p
- hsa-miR-3156-5p
- hsa-miR-3185
- hsa-miR-329-3p
- hsa-miR-335-5p
- hsa-miR-339-5p
- hsa-miR-362-3p
- hsa-miR-3646
- hsa-miR-3652
- hsa-miR-3675-3p
- hsa-miR-377-3p
- hsa-miR-377-5p
- hsa-miR-3941
- hsa-miR-4279
- hsa-miR-4311
- hsa-miR-4430
- hsa-miR-4436a
- hsa-miR-4668-5p
- hsa-miR-4684-5p
- hsa-miR-4722-3p
- hsa-miR-4774-3p
- hsa-miR-4775
- hsa-miR-4789-3p
- hsa-miR-4797-5p
- hsa-miR-493-5p
- hsa-miR-5000-3p
- hsa-miR-500b-3p
- hsa-miR-504-3p
- hsa-miR-518e-3p
- hsa-miR-545-5p
- hsa-miR-5571-5p
- hsa-miR-5585-3p
- hsa-miR-5692a
- hsa-miR-5695
- hsa-miR-5698
- hsa-miR-590-3p
- hsa-miR-603
- hsa-miR-6499-3p
- hsa-miR-651-3p
- hsa-miR-6727-3p
- hsa-miR-6778-3p
- hsa-miR-6781-3p
- hsa-miR-6809-5p
- hsa-miR-6823-5p
- hsa-miR-6830-5p
- hsa-miR-6836-3p
- hsa-miR-6865-3p
- hsa-miR-7161-3p
- hsa-miR-8485
- hsa-miR-875-5p

microRNA set: choline catabolic process (GO:0042426)
